# Oxidative phosphorylation

Organism: Homo sapiens
Source: miEAA, KEGG mature

microRNAs (1248):
hsa-let-7a-2-3p, hsa-let-7a-5p, hsa-let-7b-5p, hsa-let-7c-3p, hsa-let-7c-5p, hsa-let-7d-5p, hsa-let-7e-5p, hsa-let-7f-5p, hsa-let-7g-3p, hsa-let-7g-5p, hsa-let-7i-5p, hsa-miR-1-3p, hsa-miR-100-5p, hsa-miR-101-3p, hsa-miR-101-5p, hsa-miR-103a-3p, hsa-miR-105-5p, hsa-miR-106a-5p, hsa-miR-106b-3p, hsa-miR-106b-5p, hsa-miR-10a-3p, hsa-miR-10a-5p, hsa-miR-10b-5p, hsa-miR-1180-3p, hsa-miR-1180-5p,
hsa-miR-1183, hsa-miR-1184, hsa-miR-1185-5p, hsa-miR-1200, hsa-miR-1207-3p, hsa-miR-1207-5p, hsa-miR-1224-3p, hsa-miR-1224-5p, hsa-miR-1225-3p, hsa-miR-1226-3p, hsa-miR-1226-5p, hsa-miR-1227-3p, hsa-miR-1228-3p, hsa-miR-1229-3p, hsa-miR-122b-3p, hsa-miR-1231, hsa-miR-1233-3p, hsa-miR-1233-5p, hsa-miR-1236-3p, hsa-miR-1236-5p, hsa-miR-1237-5p, hsa-miR-124-3p, hsa-miR-1244, hsa-miR-1245b-3p, hsa-miR-1247-3p,
hsa-miR-1249-5p, hsa-miR-1250-3p, hsa-miR-1252-3p, hsa-miR-1253, hsa-miR-1255b-2-3p, hsa-miR-1257, hsa-miR-125a-3p, hsa-miR-125a-5p, hsa-miR-125b-2-3p, hsa-miR-125b-5p, hsa-miR-1260b, hsa-miR-1262, hsa-miR-1264, hsa-miR-1266-3p, hsa-miR-1267, hsa-miR-1270, hsa-miR-1272, hsa-miR-1273h-3p, hsa-miR-1273h-5p, hsa-miR-1276, hsa-miR-1277-5p, hsa-miR-1279, hsa-miR-128-3p, hsa-miR-1283, hsa-miR-1284,
hsa-miR-1285-3p, hsa-miR-1286, hsa-miR-1287-5p, hsa-miR-1288-5p, hsa-miR-1289, hsa-miR-129-5p, hsa-miR-1290, hsa-miR-1291, hsa-miR-1292-3p, hsa-miR-1295a, hsa-miR-1296-5p, hsa-miR-1297, hsa-miR-1301-3p, hsa-miR-1301-5p, hsa-miR-1303, hsa-miR-1304-3p, hsa-miR-1306-5p, hsa-miR-130a-3p, hsa-miR-130a-5p, hsa-miR-130b-3p, hsa-miR-130b-5p, hsa-miR-132-3p, hsa-miR-1321, hsa-miR-134-3p, hsa-miR-134-5p,
hsa-miR-1343-3p, hsa-miR-1343-5p, hsa-miR-135a-5p, hsa-miR-135b-5p, hsa-miR-137-3p, hsa-miR-138-1-3p, hsa-miR-138-2-3p, hsa-miR-139-3p, hsa-miR-140-5p, hsa-miR-141-3p, hsa-miR-142-5p, hsa-miR-143-3p, hsa-miR-143-5p, hsa-miR-144-3p, hsa-miR-145-5p, hsa-miR-1468-3p, hsa-miR-146a-5p, hsa-miR-146b-3p, hsa-miR-146b-5p, hsa-miR-147a, hsa-miR-147b-3p, hsa-miR-148a-3p, hsa-miR-148a-5p, hsa-miR-148b-3p, hsa-miR-148b-5p,
hsa-miR-149-3p, hsa-miR-149-5p, hsa-miR-150-5p, hsa-miR-151a-5p, hsa-miR-153-3p, hsa-miR-153-5p, hsa-miR-1537-5p, hsa-miR-155-5p, hsa-miR-1587, hsa-miR-15a-3p, hsa-miR-15a-5p, hsa-miR-15b-5p, hsa-miR-16-1-3p, hsa-miR-16-2-3p, hsa-miR-16-5p, hsa-miR-17-3p, hsa-miR-17-5p, hsa-miR-181a-5p, hsa-miR-181b-5p, hsa-miR-181c-3p, hsa-miR-181d-5p, hsa-miR-182-5p, hsa-miR-1825, hsa-miR-1827, hsa-miR-183-3p,
hsa-miR-183-5p, hsa-miR-185-5p, hsa-miR-186-3p, hsa-miR-186-5p, hsa-miR-187-3p, hsa-miR-188-3p, hsa-miR-18a-3p, hsa-miR-18a-5p, hsa-miR-18b-3p, hsa-miR-18b-5p, hsa-miR-1908-5p, hsa-miR-1909-3p, hsa-miR-1910-3p, hsa-miR-1913, hsa-miR-1915-3p, hsa-miR-192-5p, hsa-miR-193b-3p, hsa-miR-193b-5p, hsa-miR-194-3p, hsa-miR-194-5p, hsa-miR-195-3p, hsa-miR-195-5p, hsa-miR-196a-3p, hsa-miR-196a-5p, hsa-miR-196b-3p,
hsa-miR-196b-5p, hsa-miR-197-3p, hsa-miR-197-5p, hsa-miR-1972, hsa-miR-1976, hsa-miR-199a-3p, hsa-miR-199a-5p, hsa-miR-199b-3p, hsa-miR-199b-5p, hsa-miR-19a-3p, hsa-miR-19b-3p, hsa-miR-200a-3p, hsa-miR-200a-5p, hsa-miR-200b-3p, hsa-miR-200b-5p, hsa-miR-200c-3p, hsa-miR-202-3p, hsa-miR-203b-5p, hsa-miR-204-3p, hsa-miR-205-3p, hsa-miR-205-5p, hsa-miR-2053, hsa-miR-206, hsa-miR-20a-3p, hsa-miR-20a-5p,
hsa-miR-20b-5p, hsa-miR-21-3p, hsa-miR-21-5p, hsa-miR-210-3p, hsa-miR-2110, hsa-miR-2113, hsa-miR-2114-5p, hsa-miR-2115-3p, hsa-miR-2116-3p, hsa-miR-212-5p, hsa-miR-214-5p, hsa-miR-215-5p, hsa-miR-216a-3p, hsa-miR-216a-5p, hsa-miR-218-1-3p, hsa-miR-218-5p, hsa-miR-219b-3p, hsa-miR-22-3p, hsa-miR-221-3p, hsa-miR-222-3p, hsa-miR-222-5p, hsa-miR-224-3p, hsa-miR-224-5p, hsa-miR-2276-5p, hsa-miR-2392,
hsa-miR-23a-3p, hsa-miR-23b-3p, hsa-miR-23c, hsa-miR-24-3p, hsa-miR-2467-3p, hsa-miR-25-3p, hsa-miR-26a-5p, hsa-miR-26b-3p, hsa-miR-26b-5p, hsa-miR-27a-3p, hsa-miR-27b-3p, hsa-miR-27b-5p, hsa-miR-28-3p, hsa-miR-2861, hsa-miR-296-3p, hsa-miR-297, hsa-miR-298, hsa-miR-299-5p, hsa-miR-29a-3p, hsa-miR-29a-5p, hsa-miR-29b-3p, hsa-miR-29c-3p, hsa-miR-300, hsa-miR-301a-3p, hsa-miR-301b-3p,
hsa-miR-302a-3p, hsa-miR-302a-5p, hsa-miR-302b-3p, hsa-miR-302b-5p, hsa-miR-302c-3p, hsa-miR-302c-5p, hsa-miR-302d-3p, hsa-miR-302d-5p, hsa-miR-302e, hsa-miR-302f, hsa-miR-3064-3p, hsa-miR-3064-5p, hsa-miR-30a-3p, hsa-miR-30a-5p, hsa-miR-30b-3p, hsa-miR-30b-5p, hsa-miR-30c-1-3p, hsa-miR-30c-2-3p, hsa-miR-30c-5p, hsa-miR-30d-3p, hsa-miR-30d-5p, hsa-miR-30e-3p, hsa-miR-30e-5p, hsa-miR-31-3p, hsa-miR-31-5p,
hsa-miR-3116, hsa-miR-3117-5p, hsa-miR-3118, hsa-miR-3120-3p, hsa-miR-3122, hsa-miR-3123, hsa-miR-3124-3p, hsa-miR-3125, hsa-miR-3126-5p, hsa-miR-3129-5p, hsa-miR-3130-3p, hsa-miR-3132, hsa-miR-3133, hsa-miR-3135b, hsa-miR-3138, hsa-miR-3140-5p, hsa-miR-3143, hsa-miR-3144-3p, hsa-miR-3145-5p, hsa-miR-3146, hsa-miR-3147, hsa-miR-3148, hsa-miR-3149, hsa-miR-3152-5p, hsa-miR-3155a,
hsa-miR-3155b, hsa-miR-3157-3p, hsa-miR-3157-5p, hsa-miR-3158-5p, hsa-miR-3159, hsa-miR-3160-3p, hsa-miR-3167, hsa-miR-3168, hsa-miR-3170, hsa-miR-3173-3p, hsa-miR-3173-5p, hsa-miR-3174, hsa-miR-3175, hsa-miR-3176, hsa-miR-3177-3p, hsa-miR-3177-5p, hsa-miR-3178, hsa-miR-3179, hsa-miR-3180-5p, hsa-miR-3181, hsa-miR-3183, hsa-miR-3184-3p, hsa-miR-3184-5p, hsa-miR-3187-3p, hsa-miR-3187-5p,
hsa-miR-3190-5p, hsa-miR-3192-3p, hsa-miR-3194-3p, hsa-miR-3197, hsa-miR-3198, hsa-miR-32-5p, hsa-miR-3200-3p, hsa-miR-3202, hsa-miR-320a-3p, hsa-miR-320b, hsa-miR-320c, hsa-miR-320e, hsa-miR-323b-3p, hsa-miR-324-3p, hsa-miR-324-5p, hsa-miR-328-3p, hsa-miR-329-3p, hsa-miR-330-3p, hsa-miR-331-3p, hsa-miR-335-3p, hsa-miR-335-5p, hsa-miR-339-3p, hsa-miR-339-5p, hsa-miR-33a-3p, hsa-miR-33a-5p,
hsa-miR-33b-3p, hsa-miR-33b-5p, hsa-miR-340-3p, hsa-miR-342-3p, hsa-miR-342-5p, hsa-miR-345-3p, hsa-miR-34a-5p, hsa-miR-34b-3p, hsa-miR-34c-5p, hsa-miR-3529-5p, hsa-miR-3605-5p, hsa-miR-3606-3p, hsa-miR-3606-5p, hsa-miR-3609, hsa-miR-361-5p, hsa-miR-3611, hsa-miR-3612, hsa-miR-3613-3p, hsa-miR-3614-5p, hsa-miR-3617-5p, hsa-miR-362-3p, hsa-miR-3620-5p, hsa-miR-3622a-3p, hsa-miR-3622a-5p, hsa-miR-3622b-3p,
hsa-miR-363-3p, hsa-miR-3650, hsa-miR-3652, hsa-miR-3655, hsa-miR-3657, hsa-miR-3658, hsa-miR-3663-5p, hsa-miR-3664-3p, hsa-miR-3664-5p, hsa-miR-3666, hsa-miR-3667-5p, hsa-miR-367-3p, hsa-miR-367-5p, hsa-miR-3671, hsa-miR-3672, hsa-miR-3674, hsa-miR-3675-3p, hsa-miR-3678-3p, hsa-miR-3679-5p, hsa-miR-3681-3p, hsa-miR-3681-5p, hsa-miR-3682-5p, hsa-miR-3688-3p, hsa-miR-3688-5p, hsa-miR-3689a-3p,
hsa-miR-3689b-3p, hsa-miR-3689c, hsa-miR-3689d, hsa-miR-369-3p, hsa-miR-3714, hsa-miR-371a-3p, hsa-miR-371a-5p, hsa-miR-371b-3p, hsa-miR-371b-5p, hsa-miR-372-3p, hsa-miR-372-5p, hsa-miR-373-3p, hsa-miR-373-5p, hsa-miR-374a-5p, hsa-miR-374b-3p, hsa-miR-374b-5p, hsa-miR-376a-3p, hsa-miR-376a-5p, hsa-miR-376b-3p, hsa-miR-377-3p, hsa-miR-377-5p, hsa-miR-378a-5p, hsa-miR-378g, hsa-miR-379-5p, hsa-miR-381-3p,
hsa-miR-382-3p, hsa-miR-383-3p, hsa-miR-383-5p, hsa-miR-384, hsa-miR-3907, hsa-miR-3909, hsa-miR-3910, hsa-miR-3913-3p, hsa-miR-3913-5p, hsa-miR-3914, hsa-miR-3915, hsa-miR-3916, hsa-miR-3918, hsa-miR-3921, hsa-miR-3922-3p, hsa-miR-3922-5p, hsa-miR-3926, hsa-miR-3928-3p, hsa-miR-3929, hsa-miR-3934-5p, hsa-miR-3936, hsa-miR-3937, hsa-miR-3941, hsa-miR-3942-3p, hsa-miR-3942-5p,
hsa-miR-3960, hsa-miR-3974, hsa-miR-3976, hsa-miR-409-3p, hsa-miR-410-3p, hsa-miR-411-5p, hsa-miR-421, hsa-miR-423-3p, hsa-miR-423-5p, hsa-miR-424-5p, hsa-miR-425-3p, hsa-miR-425-5p, hsa-miR-4251, hsa-miR-4252, hsa-miR-4257, hsa-miR-4266, hsa-miR-4267, hsa-miR-4269, hsa-miR-4271, hsa-miR-4272, hsa-miR-4273, hsa-miR-4279, hsa-miR-4284, hsa-miR-4288, hsa-miR-4289,
hsa-miR-429, hsa-miR-4292, hsa-miR-4293, hsa-miR-4294, hsa-miR-4295, hsa-miR-4301, hsa-miR-4303, hsa-miR-4305, hsa-miR-4306, hsa-miR-4309, hsa-miR-4310, hsa-miR-4311, hsa-miR-4312, hsa-miR-4314, hsa-miR-4316, hsa-miR-4317, hsa-miR-4318, hsa-miR-432-3p, hsa-miR-4323, hsa-miR-4325, hsa-miR-4326, hsa-miR-4329, hsa-miR-433-3p, hsa-miR-4330, hsa-miR-4418,
hsa-miR-4423-3p, hsa-miR-4423-5p, hsa-miR-4424, hsa-miR-4425, hsa-miR-4428, hsa-miR-4430, hsa-miR-4432, hsa-miR-4433a-3p, hsa-miR-4433a-5p, hsa-miR-4433b-5p, hsa-miR-4435, hsa-miR-4436a, hsa-miR-4436b-3p, hsa-miR-4438, hsa-miR-4446-5p, hsa-miR-4447, hsa-miR-4451, hsa-miR-4455, hsa-miR-4456, hsa-miR-4457, hsa-miR-4458, hsa-miR-4460, hsa-miR-4463, hsa-miR-4465, hsa-miR-4466,
hsa-miR-4467, hsa-miR-4468, hsa-miR-4472, hsa-miR-4473, hsa-miR-4474-3p, hsa-miR-4476, hsa-miR-4478, hsa-miR-448, hsa-miR-4480, hsa-miR-4484, hsa-miR-4487, hsa-miR-4488, hsa-miR-4492, hsa-miR-4493, hsa-miR-4496, hsa-miR-4498, hsa-miR-449a, hsa-miR-449b-5p, hsa-miR-449c-3p, hsa-miR-4500, hsa-miR-4502, hsa-miR-4505, hsa-miR-4506, hsa-miR-450a-1-3p, hsa-miR-450b-5p,
hsa-miR-4510, hsa-miR-4511, hsa-miR-4512, hsa-miR-4514, hsa-miR-4517, hsa-miR-451b, hsa-miR-452-5p, hsa-miR-4523, hsa-miR-4524a-3p, hsa-miR-4524a-5p, hsa-miR-4524b-3p, hsa-miR-4524b-5p, hsa-miR-4528, hsa-miR-4530, hsa-miR-4531, hsa-miR-4533, hsa-miR-4534, hsa-miR-4536-5p, hsa-miR-4537, hsa-miR-454-3p, hsa-miR-455-3p, hsa-miR-4632-5p, hsa-miR-4635, hsa-miR-4639-3p, hsa-miR-4640-5p,
hsa-miR-4641, hsa-miR-4642, hsa-miR-4644, hsa-miR-4645-5p, hsa-miR-4646-5p, hsa-miR-4648, hsa-miR-4649-3p, hsa-miR-4650-3p, hsa-miR-4651, hsa-miR-4652-3p, hsa-miR-4653-5p, hsa-miR-4654, hsa-miR-4656, hsa-miR-4659a-3p, hsa-miR-4659a-5p, hsa-miR-4659b-3p, hsa-miR-4659b-5p, hsa-miR-4661-3p, hsa-miR-4664-5p, hsa-miR-4667-5p, hsa-miR-4668-3p, hsa-miR-4669, hsa-miR-4670-3p, hsa-miR-4671-3p, hsa-miR-4671-5p,
hsa-miR-4672, hsa-miR-4673, hsa-miR-4675, hsa-miR-4676-3p, hsa-miR-4676-5p, hsa-miR-4677-5p, hsa-miR-4683, hsa-miR-4684-5p, hsa-miR-4685-5p, hsa-miR-4688, hsa-miR-4690-3p, hsa-miR-4690-5p, hsa-miR-4691-3p, hsa-miR-4691-5p, hsa-miR-4692, hsa-miR-4693-3p, hsa-miR-4695-5p, hsa-miR-4696, hsa-miR-4697-5p, hsa-miR-4699-3p, hsa-miR-4700-5p, hsa-miR-4701-3p, hsa-miR-4701-5p, hsa-miR-4703-5p, hsa-miR-4704-5p,
hsa-miR-4705, hsa-miR-4707-5p, hsa-miR-4708-3p, hsa-miR-4708-5p, hsa-miR-4709-3p, hsa-miR-4710, hsa-miR-4713-5p, hsa-miR-4715-3p, hsa-miR-4716-3p, hsa-miR-4716-5p, hsa-miR-4717-3p, hsa-miR-4717-5p, hsa-miR-4719, hsa-miR-4720-3p, hsa-miR-4722-3p, hsa-miR-4722-5p, hsa-miR-4723-3p, hsa-miR-4723-5p, hsa-miR-4725-3p, hsa-miR-4726-3p, hsa-miR-4726-5p, hsa-miR-4727-3p, hsa-miR-4727-5p, hsa-miR-4728-5p, hsa-miR-4731-3p,
hsa-miR-4731-5p, hsa-miR-4733-3p, hsa-miR-4735-5p, hsa-miR-4736, hsa-miR-4739, hsa-miR-4741, hsa-miR-4744, hsa-miR-4746-3p, hsa-miR-4747-5p, hsa-miR-4751, hsa-miR-4752, hsa-miR-4753-3p, hsa-miR-4753-5p, hsa-miR-4754, hsa-miR-4755-3p, hsa-miR-4756-5p, hsa-miR-4757-5p, hsa-miR-4760-3p, hsa-miR-4760-5p, hsa-miR-4761-3p, hsa-miR-4762-3p, hsa-miR-4763-3p, hsa-miR-4764-3p, hsa-miR-4764-5p, hsa-miR-4765,
hsa-miR-4766-5p, hsa-miR-4768-3p, hsa-miR-4769-5p, hsa-miR-4770, hsa-miR-4772-3p, hsa-miR-4775, hsa-miR-4776-3p, hsa-miR-4777-5p, hsa-miR-4778-5p, hsa-miR-4779, hsa-miR-4781-3p, hsa-miR-4786-5p, hsa-miR-4789-5p, hsa-miR-4790-3p, hsa-miR-4793-3p, hsa-miR-4793-5p, hsa-miR-4797-5p, hsa-miR-4799-5p, hsa-miR-4800-5p, hsa-miR-4801, hsa-miR-4803, hsa-miR-4804-3p, hsa-miR-483-5p, hsa-miR-484, hsa-miR-485-5p,
hsa-miR-486-3p, hsa-miR-488-5p, hsa-miR-491-5p, hsa-miR-493-5p, hsa-miR-494-3p, hsa-miR-495-3p, hsa-miR-497-5p, hsa-miR-498-5p, hsa-miR-4999-3p, hsa-miR-499a-3p, hsa-miR-499b-3p, hsa-miR-5000-3p, hsa-miR-5001-3p, hsa-miR-5001-5p, hsa-miR-5003-3p, hsa-miR-5003-5p, hsa-miR-5004-5p, hsa-miR-5008-5p, hsa-miR-5011-5p, hsa-miR-503-5p, hsa-miR-504-5p, hsa-miR-505-3p, hsa-miR-505-5p, hsa-miR-508-5p, hsa-miR-5089-5p,
hsa-miR-509-3-5p, hsa-miR-509-3p, hsa-miR-509-5p, hsa-miR-5091, hsa-miR-5093, hsa-miR-510-5p, hsa-miR-5100, hsa-miR-512-3p, hsa-miR-513a-3p, hsa-miR-513a-5p, hsa-miR-513b-5p, hsa-miR-513c-3p, hsa-miR-513c-5p, hsa-miR-514b-5p, hsa-miR-515-3p, hsa-miR-516a-3p, hsa-miR-516b-3p, hsa-miR-5186, hsa-miR-5187-3p, hsa-miR-5189-3p, hsa-miR-5189-5p, hsa-miR-518a-5p, hsa-miR-518d-3p, hsa-miR-518d-5p, hsa-miR-518e-5p,
hsa-miR-518f-5p, hsa-miR-5195-3p, hsa-miR-5195-5p, hsa-miR-5196-3p, hsa-miR-5196-5p, hsa-miR-5197-3p, hsa-miR-5197-5p, hsa-miR-519a-3p, hsa-miR-519a-5p, hsa-miR-519b-3p, hsa-miR-519b-5p, hsa-miR-519c-3p, hsa-miR-519c-5p, hsa-miR-519d-3p, hsa-miR-519e-3p, hsa-miR-520a-3p, hsa-miR-520a-5p, hsa-miR-520b-3p, hsa-miR-520c-3p, hsa-miR-520c-5p, hsa-miR-520d-3p, hsa-miR-520e-3p, hsa-miR-520f-5p, hsa-miR-520g-3p, hsa-miR-520h,
hsa-miR-522-3p, hsa-miR-522-5p, hsa-miR-523-5p, hsa-miR-525-5p, hsa-miR-526a-5p, hsa-miR-526b-3p, hsa-miR-526b-5p, hsa-miR-527, hsa-miR-532-3p, hsa-miR-539-5p, hsa-miR-542-3p, hsa-miR-543, hsa-miR-544a, hsa-miR-544b, hsa-miR-545-3p, hsa-miR-545-5p, hsa-miR-548a-3p, hsa-miR-548a-5p, hsa-miR-548aa, hsa-miR-548ab, hsa-miR-548ad-5p, hsa-miR-548ae-5p, hsa-miR-548ag, hsa-miR-548ah-5p, hsa-miR-548ai,
hsa-miR-548aj-5p, hsa-miR-548ak, hsa-miR-548am-5p, hsa-miR-548an, hsa-miR-548ao-3p, hsa-miR-548ao-5p, hsa-miR-548ap-3p, hsa-miR-548ap-5p, hsa-miR-548aq-5p, hsa-miR-548ar-3p, hsa-miR-548ar-5p, hsa-miR-548as-3p, hsa-miR-548as-5p, hsa-miR-548at-3p, hsa-miR-548au-5p, hsa-miR-548av-5p, hsa-miR-548aw, hsa-miR-548ax, hsa-miR-548ay-3p, hsa-miR-548ay-5p, hsa-miR-548az-3p, hsa-miR-548az-5p, hsa-miR-548b-3p, hsa-miR-548b-5p, hsa-miR-548ba,
hsa-miR-548bb-5p, hsa-miR-548c-3p, hsa-miR-548c-5p, hsa-miR-548d-5p, hsa-miR-548e-3p, hsa-miR-548e-5p, hsa-miR-548f-3p, hsa-miR-548f-5p, hsa-miR-548g-5p, hsa-miR-548h-5p, hsa-miR-548i, hsa-miR-548j-5p, hsa-miR-548k, hsa-miR-548l, hsa-miR-548n, hsa-miR-548o-5p, hsa-miR-548p, hsa-miR-548s, hsa-miR-548t-3p, hsa-miR-548t-5p, hsa-miR-548u, hsa-miR-548v, hsa-miR-548w, hsa-miR-548x-5p, hsa-miR-548y,
hsa-miR-550a-5p, hsa-miR-551b-5p, hsa-miR-552-3p, hsa-miR-552-5p, hsa-miR-556-5p, hsa-miR-5571-3p, hsa-miR-5571-5p, hsa-miR-5579-3p, hsa-miR-5579-5p, hsa-miR-558, hsa-miR-5580-3p, hsa-miR-5582-5p, hsa-miR-5583-3p, hsa-miR-5584-5p, hsa-miR-5588-3p, hsa-miR-5589-5p, hsa-miR-559, hsa-miR-5590-3p, hsa-miR-5590-5p, hsa-miR-562, hsa-miR-564, hsa-miR-567, hsa-miR-568, hsa-miR-5680, hsa-miR-5685,
hsa-miR-5688, hsa-miR-569, hsa-miR-5690, hsa-miR-5691, hsa-miR-5692a, hsa-miR-5692b, hsa-miR-5692c, hsa-miR-5693, hsa-miR-5694, hsa-miR-5696, hsa-miR-5697, hsa-miR-5698, hsa-miR-570-3p, hsa-miR-570-5p, hsa-miR-5701, hsa-miR-5704, hsa-miR-571, hsa-miR-5739, hsa-miR-574-5p, hsa-miR-575, hsa-miR-577, hsa-miR-578, hsa-miR-5787, hsa-miR-579-3p, hsa-miR-583,
hsa-miR-588, hsa-miR-589-5p, hsa-miR-590-3p, hsa-miR-590-5p, hsa-miR-591, hsa-miR-592, hsa-miR-597-5p, hsa-miR-601, hsa-miR-602, hsa-miR-603, hsa-miR-605-3p, hsa-miR-607, hsa-miR-6073, hsa-miR-6074, hsa-miR-6076, hsa-miR-6077, hsa-miR-6079, hsa-miR-608, hsa-miR-6080, hsa-miR-6081, hsa-miR-6082, hsa-miR-6083, hsa-miR-6086, hsa-miR-6088, hsa-miR-6089,
hsa-miR-609, hsa-miR-610, hsa-miR-612, hsa-miR-6126, hsa-miR-6127, hsa-miR-6128, hsa-miR-6129, hsa-miR-613, hsa-miR-6130, hsa-miR-6131, hsa-miR-6132, hsa-miR-6133, hsa-miR-6134, hsa-miR-615-3p, hsa-miR-616-5p, hsa-miR-6165, hsa-miR-619-5p, hsa-miR-620, hsa-miR-621, hsa-miR-622, hsa-miR-624-3p, hsa-miR-627-3p, hsa-miR-627-5p, hsa-miR-628-3p, hsa-miR-629-3p,
hsa-miR-629-5p, hsa-miR-632, hsa-miR-633, hsa-miR-634, hsa-miR-637, hsa-miR-640, hsa-miR-641, hsa-miR-642a-3p, hsa-miR-642a-5p, hsa-miR-642b-3p, hsa-miR-643, hsa-miR-646, hsa-miR-6499-3p, hsa-miR-650, hsa-miR-6500-3p, hsa-miR-6501-3p, hsa-miR-6501-5p, hsa-miR-6502-3p, hsa-miR-6502-5p, hsa-miR-6504-5p, hsa-miR-6506-5p, hsa-miR-6508-3p, hsa-miR-6508-5p, hsa-miR-651-3p, hsa-miR-651-5p,
hsa-miR-6510-5p, hsa-miR-6511a-5p, hsa-miR-6511b-5p, hsa-miR-6512-3p, hsa-miR-6512-5p, hsa-miR-6513-5p, hsa-miR-6514-3p, hsa-miR-6514-5p, hsa-miR-6515-5p, hsa-miR-6516-5p, hsa-miR-652-3p, hsa-miR-653-5p, hsa-miR-656-5p, hsa-miR-659-3p, hsa-miR-661, hsa-miR-662, hsa-miR-664a-3p, hsa-miR-664b-3p, hsa-miR-665, hsa-miR-671-5p, hsa-miR-6715b-5p, hsa-miR-6718-5p, hsa-miR-6720-5p, hsa-miR-6721-5p, hsa-miR-6722-3p,
hsa-miR-6722-5p, hsa-miR-6727-3p, hsa-miR-6729-3p, hsa-miR-6731-5p, hsa-miR-6732-3p, hsa-miR-6732-5p, hsa-miR-6734-5p, hsa-miR-6735-5p, hsa-miR-6736-5p, hsa-miR-6737-5p, hsa-miR-6738-3p, hsa-miR-6739-3p, hsa-miR-6740-5p, hsa-miR-6741-5p, hsa-miR-6742-3p, hsa-miR-6743-5p, hsa-miR-6744-3p, hsa-miR-6746-5p, hsa-miR-6747-3p, hsa-miR-6747-5p, hsa-miR-675-3p, hsa-miR-675-5p, hsa-miR-6752-5p, hsa-miR-6753-3p, hsa-miR-6755-5p,
hsa-miR-6756-5p, hsa-miR-6757-3p, hsa-miR-6757-5p, hsa-miR-6760-5p, hsa-miR-6761-5p, hsa-miR-6762-5p, hsa-miR-6764-5p, hsa-miR-6765-3p, hsa-miR-6765-5p, hsa-miR-6766-5p, hsa-miR-6768-3p, hsa-miR-6768-5p, hsa-miR-6769b-3p, hsa-miR-6770-5p, hsa-miR-6771-3p, hsa-miR-6771-5p, hsa-miR-6772-5p, hsa-miR-6775-3p, hsa-miR-6776-5p, hsa-miR-6778-3p, hsa-miR-6778-5p, hsa-miR-6779-5p, hsa-miR-6780a-3p, hsa-miR-6780a-5p, hsa-miR-6780b-5p,
hsa-miR-6781-5p, hsa-miR-6782-3p, hsa-miR-6783-3p, hsa-miR-6785-5p, hsa-miR-6788-5p, hsa-miR-6790-3p, hsa-miR-6791-3p, hsa-miR-6791-5p, hsa-miR-6792-3p, hsa-miR-6794-3p, hsa-miR-6794-5p, hsa-miR-6797-3p, hsa-miR-6797-5p, hsa-miR-6798-5p, hsa-miR-6799-3p, hsa-miR-6799-5p, hsa-miR-6800-3p, hsa-miR-6801-5p, hsa-miR-6805-3p, hsa-miR-6807-5p, hsa-miR-6808-5p, hsa-miR-6809-3p, hsa-miR-6809-5p, hsa-miR-6811-3p, hsa-miR-6811-5p,
hsa-miR-6812-5p, hsa-miR-6814-5p, hsa-miR-6815-5p, hsa-miR-6817-3p, hsa-miR-6819-3p, hsa-miR-6819-5p, hsa-miR-6821-3p, hsa-miR-6822-3p, hsa-miR-6825-3p, hsa-miR-6825-5p, hsa-miR-6827-3p, hsa-miR-6827-5p, hsa-miR-6829-3p, hsa-miR-6829-5p, hsa-miR-6832-5p, hsa-miR-6833-5p, hsa-miR-6834-5p, hsa-miR-6835-3p, hsa-miR-6836-3p, hsa-miR-6836-5p, hsa-miR-6837-5p, hsa-miR-6838-5p, hsa-miR-6840-3p, hsa-miR-6842-5p, hsa-miR-6843-3p,
hsa-miR-6845-5p, hsa-miR-6846-3p, hsa-miR-6846-5p, hsa-miR-6847-3p, hsa-miR-6847-5p, hsa-miR-6848-3p, hsa-miR-6848-5p, hsa-miR-6849-3p, hsa-miR-6849-5p, hsa-miR-6851-3p, hsa-miR-6851-5p, hsa-miR-6852-3p, hsa-miR-6852-5p, hsa-miR-6853-5p, hsa-miR-6855-5p, hsa-miR-6858-3p, hsa-miR-6859-5p, hsa-miR-6860, hsa-miR-6863, hsa-miR-6864-3p, hsa-miR-6864-5p, hsa-miR-6865-5p, hsa-miR-6867-5p, hsa-miR-6869-5p, hsa-miR-6870-3p,
hsa-miR-6870-5p, hsa-miR-6871-5p, hsa-miR-6872-3p, hsa-miR-6873-3p, hsa-miR-6873-5p, hsa-miR-6874-3p, hsa-miR-6874-5p, hsa-miR-6875-3p, hsa-miR-6875-5p, hsa-miR-6876-5p, hsa-miR-6877-3p, hsa-miR-6877-5p, hsa-miR-6878-3p, hsa-miR-6878-5p, hsa-miR-6879-5p, hsa-miR-6880-5p, hsa-miR-6881-3p, hsa-miR-6882-5p, hsa-miR-6883-5p, hsa-miR-6884-5p, hsa-miR-6886-3p, hsa-miR-6889-3p, hsa-miR-6890-3p, hsa-miR-6890-5p, hsa-miR-6891-5p,
hsa-miR-6892-3p, hsa-miR-6893-5p, hsa-miR-6894-5p, hsa-miR-6895-5p, hsa-miR-7-5p, hsa-miR-708-5p, hsa-miR-7106-5p, hsa-miR-7107-3p, hsa-miR-7110-3p, hsa-miR-7110-5p, hsa-miR-7111-5p, hsa-miR-7113-5p, hsa-miR-7114-3p, hsa-miR-7150, hsa-miR-7151-3p, hsa-miR-7152-5p, hsa-miR-7153-3p, hsa-miR-7154-3p, hsa-miR-7155-5p, hsa-miR-7156-3p, hsa-miR-7156-5p, hsa-miR-7157-5p, hsa-miR-7159-5p, hsa-miR-7160-5p, hsa-miR-7161-5p,
hsa-miR-7162-3p, hsa-miR-7162-5p, hsa-miR-744-3p, hsa-miR-744-5p, hsa-miR-7515, hsa-miR-760, hsa-miR-762, hsa-miR-766-3p, hsa-miR-767-5p, hsa-miR-769-3p, hsa-miR-769-5p, hsa-miR-7703, hsa-miR-7705, hsa-miR-7843-5p, hsa-miR-7847-3p, hsa-miR-7850-5p, hsa-miR-7853-5p, hsa-miR-7854-3p, hsa-miR-7855-5p, hsa-miR-7975, hsa-miR-7976, hsa-miR-7977, hsa-miR-802, hsa-miR-8054, hsa-miR-8055,
hsa-miR-8057, hsa-miR-8061, hsa-miR-8062, hsa-miR-8063, hsa-miR-8064, hsa-miR-8065, hsa-miR-8067, hsa-miR-8072, hsa-miR-8081, hsa-miR-8082, hsa-miR-8084, hsa-miR-8085, hsa-miR-8086, hsa-miR-8089, hsa-miR-8485, hsa-miR-873-3p, hsa-miR-874-3p, hsa-miR-875-5p, hsa-miR-876-5p, hsa-miR-877-3p, hsa-miR-877-5p, hsa-miR-887-5p, hsa-miR-889-3p, hsa-miR-890, hsa-miR-891a-3p,
hsa-miR-891b, hsa-miR-892c-3p, hsa-miR-9-3p, hsa-miR-9-5p, hsa-miR-921, hsa-miR-924, hsa-miR-92a-1-5p, hsa-miR-92a-2-5p, hsa-miR-92a-3p, hsa-miR-92b-3p, hsa-miR-93-3p, hsa-miR-93-5p, hsa-miR-937-5p, hsa-miR-939-3p, hsa-miR-939-5p, hsa-miR-940, hsa-miR-942-5p, hsa-miR-95-5p, hsa-miR-9500, hsa-miR-98-5p, hsa-miR-99a-5p, hsa-miR-99b-3p, hsa-miR-99b-5p
